Organism: Rattus norvegicus
Source: Gene Ontology annotations
Aspect: molecular function
Evidence codes: ISO sequence orthology; ISS sequence or structural similarity

Genes annotated directly (1):
- Abcd1 (ATP binding cassette subfamily D member 1): enables, ISS; ISO

GO term: ABC-type fatty-acyl-CoA transporter activity
Catalysis of the reaction ATP + H2O + fatty acyl CoA(Side 1) = ADP + phosphate + fatty acyl CoA(Side 2). A fatty acyl CoA group is any acyl group derived from a fatty acid with a coenzyme A group attached to it.
Identifier: GO:0015607
Synonyms: ABC-type fatty-acyl-CoA transporter
Parent terms: is a organophosphate ester transmembrane transporter activity; is a nucleobase-containing compound transmembrane transporter activity; is a ATPase-coupled lipid transmembrane transporter activity; is a ABC-type transporter activity; is a sulfur compound transmembrane transporter activity
